Organism: Danio rerio
Source: Gene Ontology annotations
Aspect: biological process
Evidence codes: IBA biological aspect of ancestor; IEA electronic annotation; ISS sequence or structural similarity

Genes annotated directly (2):
- clasp2 (cytoplasmic linker associated protein 2): involved in, ISS
- tubgcp3 (tubulin gamma complex component 3): involved in, IEA; IBA

Genes annotated directly: involved in, IBA (5):
haus2, ndel1a, ndel1b, slain2, zgc:66447

Further genes annotated to more specific terms (2):
- cep192 (centrosomal protein 192)
- mzt1 (mitotic spindle organizing protein 1)

GO term: microtubule nucleation
The process in which tubulin alpha-beta heterodimers begin aggregation to form an oligomeric tubulin structure (a microtubule seed). Microtubule nucleation is the initiating step in the formation of a microtubule in the absence of any existing microtubules ('de novo' microtubule formation).
Identifier: GO:0007020
Parent terms: is a microtubule cytoskeleton organization; part of microtubule polymerization
Child terms with annotated genes: microtubule nucleation by microtubule organizing center (2)
